Organism: Homo sapiens
Source: ChEA3, ARCHS4 co-expression library
Content: the 300 genes whose expression follows the factor's most closely across public RNA-seq samples

Co-expressed genes (300):
HMGN1P14, SCUBE1, KLLN, RPS3AP46, ZNF414, GPR85, MTHFD2P1, SULT1A1, BCDIN3D, LRRC37A, PCNX2, PDGFA, CDKL1, DCUN1D3, ZNF66, GPR35, HTATSF1P1, RAB12, PCDHB1, RPGRIP1, ZNF688, PGBD4, GDPGP1, CELF5, UBTFL9,
CACNA1A, SHOX, PPARA, TRIM72, ZSWIM1, RPSAP48, PPIL6, DAW1, RNASEH2B, EFR3B, SUZ12P1, ALG14, PPM1N, SFI1, MYO3B, SLC60A2P1, CD47, ADRB1, SDC3, PLEKHA3, BTBD7P1, PTGIR, RNF150, SENP2, LYPD4,
TTC39C, RPS2P45, USP27X, ZNF578, PDE11A, AFMID, FBXL17, KCNJ2, RHD, HNRNPA1P54, TRIM41, WNT3, NIFKP4, MARVELD2, USF1, RPS6KA6, UBTFL11, LHX2, DNASE1, SLC25A48, NTNG1, GBP1P1, GPLD1, CYCSP35, ZNF302,
SERAC1, SPATA4, PPIAL4G, TIMM50, BROX, AHDC1, NEUROD2, ARID3A, CNR2, RSRC1, HS3ST1, CELF4, RPS15AP38, GMFB, KCNJ3, DPP6, SLITRK4, BPNT1, ERCC4, GPM6A, NOG, GJD2, GPATCH2, POU2F3, ZNF333,
SLITRK5, FGF18, FKBP9P1, DNAJB5P1, NABP1, LRTM1, FAM124A, RPL23AP48, PITX1, ZBTB20, FADS3, FMR1, SAMD12, CPEB1, RNF122, ZNF320, SPATA17, TFAP4, LPIN3, RAD52, ZNF26, BORCS8, IRF2BPL, CNNM2, HNRNPA1P40,
ARK2C, SYT14, STAG2, PLD5, ZC2HC1C, KXD1, VRK3, DNMT3A, BAP1, HEPACAM, ISLR2, RAD54L2, VDAC1P8, PIGX, DPPA4, NDUFV3, MARVELD3, GDF11, RBM22P2, RPLP0P2, KRTAP5-4, SCLY, ZC3H8, GCM1, FBXO16,
ZIC4, CADM1, RPL17P25, PDZD7, BTN3A2, ZNG1C, ZNF652, NOVA2, ZNF557, MEMO1, ZNF70, MON1B, MAP6, EEF1A1P31, GPC2, MYO10, GABBR2, TNFSF13B, SSH1, ARHGEF10, ELAVL3, ZFR2, KLHL34, MSX1, HINT3,
SLC2A4, TTLL5, MAFF, PRRG3, FEZF2, NOVA1, MIX23, ZNF493, MARCKSL1P2, CRB1, MAS1, MECOM, CNIH2, RREB1, PKNOX2, CEP43, CDH4, FGF8, LCMT2, LIPH, CEP41, OSBPL6, ANKS4B, SRGAP2B, STK33P1,
SCAND2P, CCBE1, FAM184B, MIA2, LMO3, MAPKBP1, MAGED4, ZIC1, DR1, HOXB13, MEX3A, SINHCAFP3, CACNG2, OR7E126P, FAM76A, HES7, CSF2RA, CACNA1D, H2BC26, CHST5, AP1M1, ZBTB8A, KCNJ15, HLA-V, CCNI2,
MAB21L3, RPL13, MOGAT3, PIAS2, ZNF284, CNKSR2, NEGR1, LENG9, EMP2, COMMD4, CICP27, GRAMD1B, MS4A10, NEUROD1, CTXN1, LRAT, RPL17P37, NEK8, TIAL1, USP8, LHX5, TOX4, MORC2, ZNF268, FOXD2,
ZNF891, MIR1915HG, SBK1, RND2, RHOXF2B, FAM110D, SYCP3, KIF3B, GABRA3, FOXG1, TBC1D7, ADNP, RPS15AP11, NOX4, SLITRK2, LIN52, TTC28, METTL16, SRGAP1, TLCD2, SIAE, GRM3, METTL2A, B9D2, ENKD1,
SRSF4, ZNHIT1, TRPM4, WNT7B, RIPPLY3, U2AF1L4, RIC8B, PLAG1, ZBTB8B, HAUS5, DNAL1, KIF5C, SLC25A45, MACC1, DDAH2, ARHGAP44, NEDD4L, USP17L17, MYO15A, KLHL30, BTBD9, PARD6B, YIPF4, CDC42SE1, MAP1B

Transcription factor: EMX2 (empty spiracles homeobox 2)
